# ubiquitin-like protein binding

Organism: Homo sapiens
Source: Harmonizome dataset GO Molecular Function Annotations 2015
Set type: molecular function

Genes (94):
- ABRAXAS1 (abraxas 1, BRCA1 A complex subunit)
- ABRAXAS2 (abraxas 2, BRISC complex subunit)
- AGAP3 (ArfGAP with GTPase domain, ankyrin repeat and PH domain 3)
- AGL (amylo-alpha-1,6-glucosidase and 4-alpha-glucanotransferase)
- ATRIP (ATR interacting protein)
- BABAM2 (BRISC and BRCA1 A complex member 2)
- BAG6 (BAG cochaperone 6)
- BCL10 (BCL10 immune signaling adaptor)
- BRAP (BRCA1 associated protein)
- BRCC3 (BRCA1/BRCA2-containing complex subunit 3)
- CASP8AP2 (caspase 8 associated protein 2)
- CBX4 (chromobox 4)
- CRY1 (cryptochrome circadian regulator 1)
- CRY2 (cryptochrome circadian regulator 2)
- CXCR4 (C-X-C motif chemokine receptor 4)
- DNAJC2 (DnaJ heat shock protein family (Hsp40) member C2)
- DYRK2 (dual specificity tyrosine phosphorylation regulated kinase 2)
- DZIP3 (DAZ interacting zinc finger protein 3)
- EPS15 (epidermal growth factor receptor pathway substrate 15)
- FAAP20 (FA core complex associated protein 20)
- FAF1 (Fas associated factor 1)
- FAF2 (Fas associated factor family member 2)
- FAN1 (FANCD2 and FANCI associated nuclease 1)
- HDAC6 (histone deacetylase 6)
- HERC2 (HECT and RLD domain containing E3 ubiquitin protein ligase 2)
- HSPB1 (heat shock protein family B (small) member 1)
- IDE (insulin degrading enzyme)
- IKBKG (inhibitor of nuclear factor kappa B kinase regulatory subunit gamma)
- ILRUN (inflammation and lipid regulator with UBA-like and NBR1-like domains)
- KIF18A (kinesin family member 18A)
- MARK4 (microtubule affinity regulating kinase 4)
- MVB12A (multivesicular body subunit 12A)
- MVB12B (multivesicular body subunit 12B)
- NBR1 (NBR1 autophagy cargo receptor)
- NEDD4 (NEDD4 E3 ubiquitin protein ligase)
- NSFL1C (NSFL1 cofactor)
- NUP62 (nucleoporin 62)
- OPTN (optineurin)
- OTUB1 (OTU deubiquitinase, ubiquitin aldehyde binding 1)
- OTUD7B (OTU deubiquitinase 7B)
- PARP10 (poly(ADP-ribose) polymerase family member 10)
- PER2 (period circadian regulator 2)
- PML (PML nuclear body scaffold)
- PRKN (parkin RBR E3 ubiquitin protein ligase)
- PRPF8 (pre-mRNA processing factor 8)
- RAD18 (RAD18 E3 ubiquitin protein ligase)
- RAD23A (RAD23 nucleotide excision repair protein A)
- RAD23B (RAD23 nucleotide excision repair protein B)
- RBCK1 (RANBP2-type and C3HC4-type zinc finger containing 1)
- RNF111 (ring finger protein 111)
- RNF168 (ring finger protein 168)
- RNF169 (ring finger protein 169)
- RNF31 (ring finger protein 31)
- RNF4 (ring finger protein 4)
- SHARPIN (SHANK associated RH domain interactor)
- SIMC1 (SUMO interacting motifs containing 1)
- SIRT2 (sirtuin 2)
- SMAD3 (SMAD family member 3)
- SOBP (sine oculis binding protein homolog)
- SPRTN (SprT-like N-terminal domain)
- SQSTM1 (sequestosome 1)
- TAB2 (TGF-beta activated kinase 1 (MAP3K7) binding protein 2)
- TDG (thymine DNA glycosylase)
- TNFAIP3 (TNF alpha induced protein 3)
- TNIP2 (TNFAIP3 interacting protein 2)
- TNIP3 (TNFAIP3 interacting protein 3)
- TOLLIP (toll interacting protein)
- TOM1L1 (target of myb1 like 1 membrane trafficking protein)
- TOP2A (DNA topoisomerase II alpha)
- TRIM32 (tripartite motif containing 32)
- TSG101 (tumor susceptibility 101)
- UBAP1 (ubiquitin associated protein 1)
- UBE2N (ubiquitin conjugating enzyme E2 N)
- UBQLN4 (ubiquilin 4)
- UBR5 (ubiquitin protein ligase E3 component n-recognin 5)
- UBXN1 (UBX domain protein 1)
- UBXN11 (UBX domain protein 11)
- UBXN2A (UBX domain protein 2A)
- UBXN2B (UBX domain protein 2B)
- UBXN7 (UBX domain protein 7)
- UCHL1 (ubiquitin C-terminal hydrolase L1)
- UCHL3 (ubiquitin C-terminal hydrolase L3)
- UIMC1 (ubiquitin interaction motif containing 1)
- USP13 (ubiquitin specific peptidase 13)
- USP16 (ubiquitin specific peptidase 16)
- USP25 (ubiquitin specific peptidase 25)
- USP33 (ubiquitin specific peptidase 33)
- USPL1 (ubiquitin specific peptidase like 1)
- VCP (valosin containing protein)
- VPS28 (VPS28 subunit of ESCRT-I)
- VPS36 (vacuolar protein sorting 36 homolog)
- ZFAND6 (zinc finger AN1-type containing 6)
- ZRANB1 (zinc finger RANBP2-type containing 1)
- ZRANB3 (zinc finger RANBP2-type containing 3)

Link: http://amigo.geneontology.org/amigo/term/GO:0032182
